GO term: aspartate-semialdehyde dehydrogenase (NADP+) activity
Species: Candida albicans SC5314
Database: Gene Ontology annotations
Description: Catalysis of the reaction: L-aspartate 4-semialdehyde + NADP+ + phosphate = 4-phospho-L-aspartate + H+ + NADPH.
Identifier: GO:0004073
Parent terms: is a oxidoreductase activity, acting on the aldehyde or oxo group of donors, NAD or NADP as acceptor
Aspect: molecular function
Evidence codes: IBA biological aspect of ancestor

Genes annotated directly (1):
- HOM2 (aspartate-semialdehyde dehydrogenase): enables, IBA
